ZNF385D (zinc finger protein 385D)
Homo sapiens, ChEA3 tissue library, osteoblast

Content: genes co-expressed with the factor in samples of this tissue

Co-expressed genes (300):
MCUB, GPR157, C12orf56, PTPN22, DARS1, MIMS1, SDCCAG8, ACOT11, FAM162A, TESPA1, SLC35E4, PROCR, ESYT3, TPD52, LPO, PDE4C, CFAP20DC, RBPJ, ESR2, PLOD2, GPR160, SYN3, THAP6, HMOX1, ALK,
NPTX1, MT3, HLA-DQB1, LXN, NT5E, BICDL2, B3GNT4, OR10W1, PLAT, KRT15, SLC2A5, RIMKLA, CDCP1, CREG2, ABCA13, GFRA2, CTB-60B18.17, MUC13, SYT7, ENO2, AC005189.6, MYOM3, RP11-491H9.4, FIBCD1, TCAF2,
BNIP3L, STC1, TIMP3, ADTRP, CGB7, ZP1, SMIM3, SPINT4, DDX50, CTB-60B18.15, CCN5, IFNE, AKR7A2, OR4D6, EEF1A2, ALG1L2, SLC6A4, KCNA7, VEGFA, GPER1, ADAMTS16, EIF4EP4, ANGPTL4, SPATA31E2P, BNIP3,
C2orf72, RP1-229K20.5, STAC2, RET, TREM1, SLC38A5, CH17-13I23.2, NECAP1P2, NECTIN4, IGLON5, ERO1A, MMP10, RPL3P13, DDX41, RBBP9, CA9, PLA2G4D, NTS, HK2, LINC03040, OFD1P5Y, NDRG1, PPP1R3G, KRT18P56, APLN,
DNER, DAW1, ANPEP, GAS2L2, C1QL1, HILPDA, BRD7P6, IL13RA2, MAB21L2, WFIKKN1, ISM2, DNASE1L3, SPAG4, TAS1R1, SRD5A3, CCL28, SLAMF9, STK4, PGK1, RHCG, ADPRHL1, ADRA2B, PFKFB3, DLK1, OR52E2,
CFAP96, ISLR2, DLX4, CAMKK1, MTND2P11, AQP10, CTAGE6, TMEM70, KRT8P47, HLA-L, LCE3D, RP1-152L7.5, SYNPO, CCT6P4, TPBGL, DHRS9, APOA4, MCHR1, FGF11, ALOX12B, FAM153CP, PFKFB4, KRT33B, OR1J2, ACKR3,
ATG9B, SCNN1B, OSCAR, C16orf89, PCOLCE2, IAPP, VKORC1, CA12, TMEM158, MCF2L, KISS1R, TUBA4A, FGL2, CRACR2B, SLC16A1, CLGN, TEK, KLF8P1, HHLA1, RP11-432I13.6, PTPRH, CNOT8, PNMA2, FAM43B, IL33,
MRPS6, KCNC4, GPI, RP11-441M10.1, PBOV1, CASKIN1, EFNA3, DHX40, NLRP3P1, MTND1P34, GBE1, MTND2P19, IPMK, ELAPOR1, ZNF395, NIM1K, TFR2, JADE1, UBA6, BHLHE40, ZBTB8OSP1, OR1J4, RP11-1G11.2, RORA, CDA,
MPP4, C10orf90, SOHLH1, ADGRL4, PKP3, CTB-60B18.6, IGSF9B, CLDN14, MMP19, SERTAD1, F3, IFNA1, NRIP3, GGT8P, GJC2, KCTD11, DLX3, MXI1, ZMYND8, ALOX15B, RP11-155G14.5, HSD3B7, GPR146, RP11-618M23.1, LHB,
ADAM24P, DEFB104B, RP11-483E23.3, RP11-493E3.2, RP11-541H12.1, SMUG1P1, TUBB8P10, SNUPN, ACOT4, ADSS1, NRXN2, ADAM1A, GRIN1, ATP1A3, RP11-63N3.2, KDM3A, CTA-369K23.1, MTND5P34, OR7E16P, RP1, RP11-8J9.5, TAAR5, GLRX, RNF2, TCTN2,
C2orf92, RP11-72I2.1, GLYATL1, SLCO4A1, LRRC10B, LRIG1, SDAD1P4, TMEM107, ATP5MFP6, MORF4L1P7, ARFGEF3, EGLN1, RFFL, AC090625.1, GTF2IP3, RP11-518K17.4, SNCB, NMNAT2, MTND2P6, RP11-1217F2.21, PLA2G2A, OR1D4, NDUFS5P4, PKIA, RP11-1396O13.13,
GALM, GIPR, HSPE1P16, KCNK18, CD300C, NGLY1, SMIM7, PAGE4, RP11-520H14.1, ZNF654, SYTL2, RP11-311B14.1, CFI, M1AP, GAB4, SLC2A1, RP11-485B17.10, AC005357.1, FAM234B, PGF, KRT8P43, BCKDHA, FCF1P8, SERPINE1, POC1B
